Disease: craniometaphyseal dysplasia
Species: Homo sapiens
Database: Rat Genome Database disease ontology annotations
Description: An osteosclerosis that is characterized by hyperostosis and sclerosis of the craniofacial bones associated with abnormal modeling of the metaphyses.
Identifier: DOID:0080033
Parent terms: is a osteosclerosis; is a Craniomandibular Disorders
Child terms with annotated genes: autosomal dominant craniometaphyseal dysplasia (1); autosomal recessive craniometaphyseal dysplasia (1); Schwartz-Lelek Syndrome (1)
Evidence codes: ISS sequence or structural similarity

Genes annotated directly (1):
- ANKH (ANKH inorganic pyrophosphate transport regulator): ISS from MouseDO

Further genes annotated to more specific terms (1):
- GJA1 (gap junction protein alpha 1)
